Curated Gene Ontology annotations of one organism
Evidence codes: ISS sequence or structural similarity

mitochondrial inner membrane (cellular component, GO:0005743)
- mt-cyb (Cytochrome b): located in, ISS

Organism: Anguilla dieffenbachii
